Pathway: Triamterene Action Pathway
Species: Mus musculus
Database: SMPDB, Enrichment Map gene sets
Identifier: SMP0000132
Note: members projected from human orthologs

Genes (27):
- Atp1a1 (ATPase, Na+/K+ transporting, alpha 1 polypeptide)
- Atp1a2 (ATPase, Na+/K+ transporting, alpha 2 polypeptide)
- Atp1a3 (ATPase, Na+/K+ transporting, alpha 3 polypeptide)
- Atp1b1 (ATPase, Na+/K+ transporting, beta 1 polypeptide)
- Atp1b2 (ATPase, Na+/K+ transporting, beta 2 polypeptide)
- Atp1b3 (ATPase, Na+/K+ transporting, beta 3 polypeptide)
- Clcnkb (chloride channel, voltage-sensitive Kb)
- Nr3c2 (nuclear receptor subfamily 3, group C, member 2)
- Scnn1a (sodium channel, nonvoltage-gated 1 alpha)
- Scnn1b (sodium channel, nonvoltage-gated 1 beta)
- Scnn1g (sodium channel, nonvoltage-gated 1 gamma)
- Slc12a1 (solute carrier family 12, member 1)
- Slc12a3 (solute carrier family 12, member 3)
- Slc12a6 (solute carrier family 12, member 6)
- Slc14a2 (solute carrier family 14 (urea transporter), member 2)
- Slc1a1 (solute carrier family 1 (neuronal/epithelial high affinity glutamate transporter, system Xag), member 1)
- Slc22a2 (solute carrier family 22 (organic cation transporter), member 2)
- Slc22a6 (solute carrier family 22 (organic anion transporter), member 6)
- Slc38a4 (solute carrier family 38, member 4)
- Slc3a1 (solute carrier family 3, member 1)
- Slc3a2 (solute carrier family 3 (activators of dibasic and neutral amino acid transport), member 2)
- Slc6a20a (solute carrier family 6 (neurotransmitter transporter), member 20A)
- Slc7a5 (solute carrier family 7 (cationic amino acid transporter, y+ system), member 5)
- Slc7a6 (solute carrier family 7 (cationic amino acid transporter, y+ system), member 6)
- Slc7a7 (solute carrier family 7 (cationic amino acid transporter, y+ system), member 7)
- Slc7a8 (solute carrier family 7 (cationic amino acid transporter, y+ system), member 8)
- Slc7a9 (solute carrier family 7 (cationic amino acid transporter, y+ system), member 9)
